# Monocyte, Muscle

Organism: Mus musculus
Source: CellMarker 2.0
Tissue: Muscle
Condition: normal

Marker genes (5):
- Itgam (integrin alpha M): experiment (PMID 32820662)
- Myog (myogenin): experiment (PMID 32160558)
- Itgax (integrin alpha X): experiment (PMID 32820662)
- Ptprc (protein tyrosine phosphatase receptor type C): experiment (PMID 34815310)
- Myod1 (myogenic differentiation 1): experiment (PMID 32160558)

Cell Ontology: CL:0000576
Papers: Reservoir of Fibroblasts Promotes Recovery From Limb Ischemia. Circulation 2020 (PMID 32820662) | Single-Cell Analysis of the Muscle Stem Cell Hierarchy Identifies Heterotypic Communication Signals Involved in Skeletal Muscle Regeneration. Cell reports 2020 (PMID 32160558) | Human and rat skeletal muscle single-nuclei multi-omic integrative analyses nominate causal cell types, regulatory elements, and SNPs for complex traits. Genome research 2021 (PMID 34815310)
